Organism: Homo sapiens
Source: Harmonizome dataset CTD Gene-Disease Associations
Set type: disease
Association: gene-disease associations by manual literature curation
Measurement: association by literature curation

Genes (8):
JAK2, PDGFA, PDGFB, FGF2, MPL, TGFB1, IFNA2, THPO

Gene set: Thrombocythemia, Essential
Link: http://ctdbase.org/detail.go?type=disease&acc=MESH:D013920
